# Neutrophils, Liver

Organism: Mus musculus
Source: singleCellBase
Tissue: Liver

Markers, PMID 32362324 (20):
- Anxa1 (annexin A1)
- Camp (cathelicidin antimicrobial peptide)
- Chil3 (chitinase-like 3)
- Gda (guanine deaminase)
- Hdc (histidine decarboxylase)
- Hp (haptoglobin)
- Ifitm6 (interferon induced transmembrane protein 6)
- Lcn2 (lipocalin 2)
- Lrg1 (leucine-rich alpha-2-glycoprotein 1)
- Mcemp1 (mast cell expressed membrane protein 1)
- Mmp8 (matrix metallopeptidase 8)
- Mmp9 (matrix metallopeptidase 9)
- Ngp (neutrophilic granule protein)
- Pglyrp1 (peptidoglycan recognition protein 1)
- Retnlg (resistin like gamma)
- S100a11 (S100 calcium binding protein A11)
- S100a8 (S100 calcium binding protein A8 (calgranulin A))
- S100a9 (S100 calcium binding protein A9 (calgranulin B))
- Slpi (secretory leukocyte peptidase inhibitor)
- Wfdc21 (WAP four-disulfide core domain 21)

Markers, PMID 30447042 (2):
Cd33, Csf3r

Markers, PMID 30762896 (1):
- Csf3r (colony stimulating factor 3 receptor)

Markers, PMID 31747600 (1):
- S100a8 (S100 calcium binding protein A8 (calgranulin A))

Markers, PMID 32888418 (5):
- Itgam (integrin alpha M)
- Ly6c2 (lymphocyte antigen 6 family memberC2)
- Ly6g (lymphocyte antigen 6 family member G)
- S100a8 (S100 calcium binding protein A8 (calgranulin A))
- S100a9 (S100 calcium binding protein A9 (calgranulin B))

Markers, PMID 33391261 (6):
Itgam Prf1 Cma1 Gzma Ncr1 Klra4

Papers: Niche-Specific Reprogramming of Epigenetic Landscapes Drives Myeloid Cell Diversity in Nonalcoholic Steatohepatitis | Immunomodulatory activity of lenvatinib contributes to antitumor activity in the Hepa1-6 hepatocellular carcinoma model | Tissue Repair in the Mouse Liver Following Acute Carbon Tetrachloride Depends on Injury-Induced Wnt/beta-Catenin Signaling | Intestinal IL-17R Signaling Constrains IL-18-Driven Liver Inflammation by the Regulation of Microbiome-Derived Products | Osteopontin Expression Identifies a Subset of Recruited Macrophages Distinct from Kupffer Cells in the Fatty Liver
